dentate gyrus development
Homo sapiens, Gene Ontology annotations

The process whose specific outcome is the progression of the dentate gyrus over time, from its formation to the mature structure. The dentate gyrus is one of two interlocking gyri of the hippocampus. It contains granule cells, which project to the pyramidal cells and interneurons of the CA3 region of the ammon gyrus.

Identifier: GO:0021542
Parent terms: is a animal gross anatomical part developmental process; part of hippocampus development
Aspect: biological process
Evidence codes: IEA electronic annotation; ISS sequence or structural similarity

Genes annotated directly (6):
- BLOC1S6 (biogenesis of lysosomal organelles complex 1 subunit 6): involved in, IEA
- CDK6 (cyclin dependent kinase 6): involved in, ISS PMID:21319271
- FXR2 (FMR1 autosomal homolog 2): involved in, ISS
- MDK (midkine): involved in, IEA
- PTEN (phosphatase and tensin homolog): involved in, ISS PMID:17706614
- TUBA1A (tubulin alpha 1a): involved in, IEA

Genes annotated directly: involved in, ISS; IEA (4):
FXR1 NEUROD1 TMEM108 PROX1
